Organism: Candida dubliniensis CD36
Source: Gene Ontology annotations
Aspect: biological process
Evidence codes: IEA electronic annotation

Genes annotated directly (1):
- CD36_02770 (uncharacterized protein): acts upstream of or within, IEA

GO term: ergothioneine biosynthetic process
The chemical reactions and pathways resulting in the formation of ergothioneine, a naturally occurring metabolite of histidine with antioxidant properties.
Identifier: GO:0052699
Synonyms: (2S)-3-(2-mercapto-1H-imidazol-5-yl)-2-(trimethylazaniumyl)propanoate biosynthetic process; 2-mercaptoergothioneine trimethylbetaine anabolism; 2-mercaptoergothioneine trimethylbetaine biosynthesis; 2-mercaptoergothioneine trimethylbetaine biosynthetic process; 2-mercaptoergothioneine trimethylbetaine formation; 2-mercaptoergothioneine trimethylbetaine synthesis
Parent terms: is a sulfur amino acid biosynthetic process; is a amino-acid betaine biosynthetic process; is a modified histidine biosynthetic process
